# L-798,106

Organism: Homo sapiens
Source: Probes & Drugs

Targets (4):
- DRD3 (dopamine receptor D3): biochemical pActivity 6.24
- PTGER1 (prostaglandin E receptor 1): biochemical pActivity 4.41
- PTGER3 (prostaglandin E receptor 3): antagonist; biochemical pActivity 8.72
- PTGER4 (prostaglandin E receptor 4): biochemical pActivity 6.05
